Organism: Homo sapiens
Source: Human Phenotype Ontology gene annotations

Genes with this phenotype in their diseases (1):
- GYS1 (glycogen synthase 1): glycogen storage disease due to muscle and heart glycogen synthase deficiency (OMIM:611556, 1/1)

Phenotype: Decreased myocardial glycogen content
The amount of glycogen in the myocardial tissue of the heart is below the lower limit of normal.
Identifier: HP:6001440
Synonyms: Glycogen depletion in cardiac muscle tissue
Parent terms: is a Abnormal myocardium morphology
